Disease: Signs and Symptoms
Species: Homo sapiens
Database: Rat Genome Database disease ontology annotations
Description: Clinical manifestations that can be either objective when observed by a physician, or subjective when perceived by the patient.
Identifier: DOID:9000071
Parent terms: is a Pathological Conditions, Signs and Symptoms
Child terms with annotated genes: intermittent claudication (12); Edema (180); Respiratory Signs and Symptoms (467); Reticulocytosis (6); Cyanosis (15); Fetal Distress (10); Eye Manifestations (11); Failure to Thrive (476); Hot Flashes (2); High Cardiac Output (1); Heart Murmurs (56); Renal Colic (2); Premature Aging (65); Asthenia (2); Neurologic Manifestations (10855); Digestive Signs and Symptoms (421); Cardiac Output, Low (3); Virilism (56); Hypergammaglobulinemia (15); Feminization (1); Chills (2); Fatigue (71); Polydipsia (13); Hyperlactatemia (2); Exercise Intolerance (16); Oral Manifestations (1); Mobility Limitation (42); Skin Manifestations (347); Urological Manifestations (431); Body Weight (1027); Flushing (7); Body Temperature Changes (265); Slow Coronary Flow (1); myocardial stunning (4)
Further genes annotated only to more specific terms: 11135
Evidence codes: EXP inferred from experiment

Genes annotated directly (1):
- LRRK2 (leucine rich repeat kinase 2): EXP from CTD PMID:31174552
